Organism: Homo sapiens
Source: Enrichr library PheWeb 2019
Set type: genes mapped to variants associated with a trait
Resource: http://pheweb.sph.umich.edu/

Genes (24):
- MGAT5 (alpha-1,6-mannosylglycoprotein 6-beta-N-acetylglucosaminyltransferase)
- RNASEL (ribonuclease L)
- FOXI1 (forkhead box I1)
- SLC19A2 (solute carrier family 19 member 2)
- TUSC1 (tumor suppressor candidate 1)
- F5 (coagulation factor V)
- NME7 (NME/NM23 family member 7)
- HLA-DQA1 (major histocompatibility complex, class II, DQ alpha 1)
- ZC3H12A (zinc finger CCCH-type containing 12A)
- NCOA6 (nuclear receptor coactivator 6)
- FSHR (follicle stimulating hormone receptor)
- THSD4 (thrombospondin type 1 domain containing 4)
- ZNF610 (zinc finger protein 610)
- EGFL6 (EGF like domain multiple 6)
- BIN1 (bridging integrator 1)
- RWDD3 (RWD domain containing 3)
- ATP1B1 (ATPase Na+/K+ transporting subunit beta 1)
- AKR1D1 (aldo-keto reductase family 1 member D1)
- C5orf58 (chromosome 5 open reading frame 58)
- SURF6 (surfeit 6)
- ARL15 (ARF like GTPase 15)
- OBP2B (odorant binding protein 2B)
- NALF1 (NALCN channel auxiliary factor 1)
- ADGRL2 (adhesion G protein-coupled receptor L2)

Set: Deep vein thrombosis [DVT]
